Disease: fibrinogen activity
Species: Homo sapiens
Database: DisGeNET, all sources
UMLS: C1325327
Class: Molecular Function

Score 0.1 to 0.3 (26):
- CPS1 (carbamoyl-phosphate synthase 1)
- FGA (fibrinogen alpha chain)
- FGB (fibrinogen beta chain)
- FGG (fibrinogen gamma chain)
- HGFAC (HGF activator)
- IL1R1 (interleukin 1 receptor type 1)
- IL6R (interleukin 6 receptor)
- IRF1 (interferon regulatory factor 1)
- PLEC (plectin)
- SLC22A4 (solute carrier family 22 member 4)
- SLC22A5 (solute carrier family 22 member 5)
- FARP2 (FERM, ARH/RhoGEF and pleckstrin domain protein 2)
- TOMM7 (translocase of outer mitochondrial membrane 7)
- DCHS2 (dachsous cadherin-related 2)
- DIP2B (DIP2 acetate--CoA ligase B (putative))
- MS4A6A (membrane spanning 4-domains A6A)
- CHD9 (chromodomain helicase DNA binding protein 9)
- SPPL2A (signal peptide peptidase like 2A)
- NLRP3 (NLR family pyrin domain containing 3)
- CD300LF (CD300 molecule like family member f)
- JMJD1C (jumonji domain containing 1C)
- RAB37 (RAB37, member RAS oncogene family)
- CARINH (colitis associated IRF1 antisense regulator of intestinal homeostasis)
- MIR3936HG (MIR3936 host gene)
- TH2LCRR (T helper type 2 locus control region associated RNA)
- LINC02863 (long independently transcribed non-coding RNA 2863)
